Relations of Homo sapiens EHMT2 in curated interaction databases, through Pathway Commons

EHMT2 interacts with ABHD17A (IntAct/BioGRID) [PMID 21516116]; ACSM3 (BioGRID) [PMID 20084102]; ACTR6 (IntAct) [PMID 26028330]; ADNP2 (BioGRID) [PMID 33961781]; AHDC1 (BioGRID) [PMID 24981860]; AIFM1 (IntAct/BioGRID) [PMID 27705803]; ANKRD28 (IntAct/BioGRID) [PMID 23414517]; AR (BioGRID) [PMID 33640491]; ARL4D (BioGRID) [PMID 35844135]; ATF7IP (IntAct/BioGRID) [PMID 32296183]; AURKA (BioGRID) [PMID 30013191]; AURKAIP1 (IntAct) [PMID 26028330]; BANF1 (BioGRID) [PMID 19759913, 22127260]; BCAS3 (IntAct) [PMID 26028330]; BRD2 (BioGRID) [PMID 31753913]; BRD3 (BioGRID) [PMID 30554943, 31753913]; BRD4 (BioGRID) [PMID 32416067]; BZW1 (BioGRID) [PMID 35831314]; CACNA1A (IntAct/BioGRID) [PMID 21078624]; CBX1 (IntAct/BioGRID) [PMID 15200951, 17962312, 19706462, 24981860, 26496610, 27705803 and 1 more]; CBX3 (IntAct/DIP/BioGRID) [PMID 15200951, 17468742, 17962312, 22514736, 24981860, 27705803 and 2 more]; CBX5 (IntAct/BioGRID) [PMID 15200951, 17962312, 20562864, 24981860]; CCDC33 (IntAct/BioGRID/HPRD) [PMID 16189514]; CCT3 (IntAct/BioGRID) [PMID 27705803]; CCT7 (IntAct/BioGRID) [PMID 27705803].
EHMT2 interacts with CDC73 (IntAct) [PMID 29774127]; CDH2 (IntAct) [PMID 26028330]; CDK8 (BioGRID) [PMID 18691967]; CDY2A (BioGRID) [PMID 33961781]; CDY2B (BioGRID) [PMID 33961781]; CDYL (IntAct/BioGRID) [PMID 19061646, 21258344, 28698370, 33961781]; CEBPB (BioGRID) [PMID 18647749]; CHAF1A (BioGRID) [PMID 24981860]; CHAF1B (BioGRID) [PMID 24981860]; CHAMP1 (BioGRID) [PMID 24981860]; CHCHD2 (IntAct/BioGRID) [PMID 25416956]; CHD1 (IntAct/DIP) [PMID 26751641]; CHD4 (IntAct/BioGRID) [PMID 26028330, 28486105, 32744500]; CIC (BioGRID) [PMID 29844126]; COIL (BioGRID) [PMID 34079125]; COLGALT1 (IntAct) [PMID 26028330]; COPRS (BioGRID) [PMID 33961781]; CSNK2A1 (BioGRID) [PMID 28698370]; CSNK2B (BioGRID) [PMID 35271311]; CSTA (IntAct/BioGRID) [PMID 27705803]; CTBP1 (IntAct/BioGRID/HPRD) [PMID 16702210, 17967884, 26186194, 28514442, 31041561, 33961781]; CTBP2 (BioGRID/HPRD) [PMID 16702210, 19754958]; CTNNA3 (BioGRID) [PMID 23718855]; CTR9 (IntAct) [PMID 29774127]; CUL3 (BioGRID) [PMID 35563538].
EHMT2 interacts with CUX1 (BioGRID/HPRD) [PMID 15269344]; DCAF6 (BioGRID) [PMID 36688959]; DNAJC8 (BioGRID) [PMID 33957083]; DNMT1 (BioGRID) [PMID 17085482, 23708667, 33465813]; DNMT3A (BioGRID) [PMID 22086334]; DNMT3B (IntAct/DIP) [PMID 18953337]; DOT1L (BioGRID) [PMID 35850772]; DSN1 (BioGRID) [PMID 24981860]; E2F6 (DIP) [PMID 17468742]; E4F1 (BioGRID/HPRD) [PMID 16189514]; EED (BioGRID) [PMID 24457600]; EEF2 (IntAct) [PMID 26028330]; EHMT1 (IntAct/DIP/BioGRID/HPRD) [PMID 16702210, 21258344, 21430779, 24981860, 26028330, 27339988 and 4 more]; EIF4A3 (IntAct/BioGRID) [PMID 32296183]; EIF4ENIF1 (BioGRID) [PMID 34133714]; ELAVL1 (DIP) [PMID 27339988]; ELF2 (IntAct/BioGRID) [PMID 35140242]; ELF4 (IntAct/BioGRID) [PMID 35140242]; ELK3 (IntAct/BioGRID) [PMID 35140242]; ENKD1 (IntAct) [PMID 10688190, 19447967]; EPDR1 (IntAct/BioGRID) [PMID 32296183]; ESCO1 (BioGRID) [PMID 20331966]; ESCO2 (BioGRID) [PMID 18501190]; ESR1 (IntAct/BioGRID) [PMID 21984853, 31527615]; ESR2 (BioGRID) [PMID 29509190].
EHMT2 interacts with ESS2 (BioGRID) [PMID 34133714]; ETV3 (IntAct/BioGRID) [PMID 35140242]; ETV7 (IntAct/BioGRID) [PMID 35140242]; EXOSC7 (BioGRID) [PMID 34133714]; EZH2 (IntAct/BioGRID) [PMID 26496610, 27634302]; F7 (BIND) [PMID 10430872]; FAM161A (IntAct/BioGRID) [PMID 25416956]; FASN (IntAct) [PMID 26028330]; FBXO38 (BioGRID) [PMID 30804394]; FBXW7 (BioGRID) [PMID 33658012]; FEV (IntAct/BioGRID) [PMID 35140242]; FLNA (IntAct) [PMID 26028330]; FOXO1 (BioGRID) [PMID 30535125]; GAGE2D (BioGRID) [PMID 33961781]; GAGE8 (BioGRID) [PMID 33961781]; GATA2 (IntAct/BioGRID) [PMID 35140242]; GATA3 (IntAct) [PMID 26028330]; GATA4 (BioGRID) [PMID 35182466]; GFI1 (IntAct/BioGRID) [PMID 16287849]; GFI1B (BioGRID) [PMID 16688220]; GRB2 (IntAct) [PMID 17474147]; GRIP1 (BioGRID) [PMID 16461774]; H1-1 (BioGRID) [PMID 14985713]; H1-4 (BioGRID) [PMID 19144645]; H1-5 (HPRD) [PMID 17540172].
EHMT2 interacts with H2AC11 (BioGRID) [PMID 33961781]; H2AC13 (BioGRID) [PMID 33961781]; H2AC15 (BioGRID) [PMID 33961781]; H2AC16 (BioGRID) [PMID 33961781]; H2AC17 (BioGRID) [PMID 33961781]; H2AX (BioGRID) [PMID 28242625]; H2AZ1 (BioGRID) [PMID 28242625, 33961781]; H2BC1 (IntAct/BioGRID) [PMID 26186194, 28514442, 33961781]; H2BC10 (IntAct/BioGRID) [PMID 25281560, 34079125]; H2BC21 (BioGRID) [PMID 35271311]; H2BC26 (BioGRID) [PMID 33961781]; H2BC4 (IntAct/BioGRID) [PMID 25281560, 34079125]; H2BC6 (IntAct/BioGRID) [PMID 25281560, 34079125]; H2BC7 (IntAct/BioGRID) [PMID 25281560, 34079125]; H2BC8 (IntAct/BioGRID) [PMID 25281560, 34079125]; H3-3A (IntAct/BioGRID/HPRD) [PMID 16189514, 17403666, 33961781, 36089195]; H3-3B (IntAct/BioGRID/HPRD) [PMID 16189514, 17403666, 33961781, 36089195]; H3-4 (BioGRID/HPRD) [PMID 12700765, 17540172]; H3C1 (IntAct/BioGRID) [PMID 16185068, 20118233, 25420628, 29568061, 33961781, 34079125 and 1 more]; H3C10 (IntAct/BioGRID) [PMID 16185068, 20118233, 25420628, 29568061, 33961781, 34079125 and 1 more]; H3C11 (IntAct/BioGRID) [PMID 16185068, 20118233, 25420628, 29568061, 33961781, 34079125 and 1 more]; H3C12 (IntAct/BioGRID) [PMID 16185068, 20118233, 25420628, 29568061, 33961781, 34079125 and 1 more]; H3C13 (BioGRID) [PMID 14985713, 15269344, 21495674, 22387026]; H3C14 (BioGRID) [PMID 14985713, 15269344, 21495674, 22387026]; H3C15 (BioGRID) [PMID 14985713, 15269344, 21495674, 22387026].
EHMT2 interacts with H3C2 (IntAct/BioGRID) [PMID 16185068, 20118233, 25420628, 29568061, 33961781, 34079125 and 1 more]; H3C3 (IntAct/BioGRID) [PMID 16185068, 20118233, 25420628, 29568061, 33961781, 34079125 and 1 more]; H3C4 (IntAct/BioGRID) [PMID 16185068, 20118233, 25420628, 29568061, 33961781, 34079125 and 1 more]; H3C6 (IntAct/BioGRID) [PMID 16185068, 20118233, 25420628, 29568061, 33961781, 34079125 and 1 more]; H3C7 (IntAct/BioGRID) [PMID 16185068, 20118233, 25420628, 29568061, 33961781, 34079125 and 1 more]; H3C8 (IntAct/BioGRID) [PMID 16185068, 20118233, 25420628, 29568061, 33961781, 34079125 and 1 more]; H4C1 (BioGRID) [PMID 30804502, 33961781]; H4C11 (BioGRID) [PMID 30804502, 33961781]; H4C12 (BioGRID) [PMID 30804502, 33961781]; H4C13 (BioGRID) [PMID 30804502, 33961781]; H4C14 (BioGRID) [PMID 30804502, 33961781]; H4C15 (BioGRID) [PMID 30804502, 33961781]; H4C16 (BioGRID) [PMID 30804502, 33961781]; H4C2 (BioGRID) [PMID 30804502, 33961781]; H4C3 (BioGRID) [PMID 30804502, 33961781]; H4C4 (BioGRID) [PMID 30804502, 33961781]; H4C5 (BioGRID) [PMID 30804502, 33961781]; H4C6 (BioGRID) [PMID 30804502, 33961781]; H4C8 (BioGRID) [PMID 30804502, 33961781]; H4C9 (BioGRID) [PMID 30804502, 33961781]; HDAC1 (IntAct/DIP/BioGRID) [PMID 16287849, 17468742, 23752268, 26028330, 26496610, 28514442 and 2 more]; HDAC2 (IntAct/DIP/BioGRID) [PMID 17468742, 21258344, 26028330, 35271311, 35831314]; HGS (IntAct/BioGRID/HPRD) [PMID 16189514]; HIC2 (IntAct/BioGRID) [PMID 32296183]; HNF4A (IntAct/BioGRID) [PMID 35140242].
EHMT2 interacts with HSPB8 (BioGRID) [PMID 33961781]; IGF2BP1 (BioGRID) [PMID 30581152]; IRF8 (IntAct/BioGRID) [PMID 35140242]; ITGB5 (IntAct/BioGRID) [PMID 25416956]; JARID2 (BioGRID) [PMID 19010785]; KAT2B (IntAct/BioGRID) [PMID 24492005]; KDM1A (IntAct/DIP/BioGRID) [PMID 26028330, 26751641, 35831314]; KDM1B (BioGRID) [PMID 20670891]; KDM5C (IntAct/DIP) [PMID 17468742]; KLF12 (IntAct/BioGRID/HPRD) [PMID 16189514, 32296183, 35140242]; KLF15 (IntAct/BioGRID) [PMID 35140242]; KLF16 (IntAct/BioGRID) [PMID 35140242]; KLF3 (IntAct/BioGRID) [PMID 25416956, 32296183, 35140242]; KLF5 (IntAct/BioGRID) [PMID 35140242]; KLF6 (IntAct/BioGRID/HPRD) [PMID 16189514]; KLF8 (IntAct/BioGRID) [PMID 35140242]; KLF9 (IntAct/BioGRID) [PMID 35140242]; KMT2E (IntAct) [PMID 26028330]; L3MBTL1 (IntAct/DIP/BioGRID) [PMID 17468742, 28514442, 33961781]; LACRT (IntAct/BioGRID) [PMID 27705803]; LASP1 (BioGRID) [PMID 25982273]; LCOR (IntAct/BioGRID/HPRD) [PMID 16189514, 25416956]; LEO1 (IntAct) [PMID 29774127]; LHX1 (IntAct/BioGRID) [PMID 35140242]; LHX2 (IntAct/BioGRID) [PMID 35140242].
EHMT2 interacts with LHX3 (IntAct/BioGRID) [PMID 35140242]; LHX4 (IntAct/BioGRID) [PMID 35140242]; LHX6 (BioGRID) [PMID 26186194]; LIG1 (BioGRID) [PMID 28803780, 30639225, 33097091]; LIMS1 (IntAct/BioGRID/HPRD) [PMID 16189514]; LMNA (BioGRID) [PMID 30419336]; LMO2 (IntAct/BioGRID/HPRD) [PMID 16189514]; LNX1 (IntAct/BioGRID/HPRD) [PMID 16189514]; LRWD1 (BioGRID) [PMID 31160578]; LURAP1 (HPRD) [PMID 16189514]; MACROH2A1 (BioGRID) [PMID 28242625]; MAD2L1 (BioGRID) [PMID 33961781]; MAD2L2 (IntAct/BioGRID) [PMID 29789392, 30154076]; MAX (DIP/BioGRID) [PMID 17468742, 35831314]; MAZ (BioGRID) [PMID 34133714]; MBD3 (IntAct) [PMID 26028330]; MECOM (BioGRID) [PMID 18619962, 23858473]; MED12 (BioGRID) [PMID 18691967]; MED23 (BioGRID) [PMID 18691967]; MED30 (BioGRID) [PMID 18691967]; MED6 (BioGRID) [PMID 18691967]; MEN1 (BioGRID) [PMID 35850772]; MGA (DIP) [PMID 17468742]; MIER1 (IntAct/BioGRID) [PMID 18451879, 21258344]; MIER2 (IntAct/BioGRID) [PMID 26186194, 28514442, 33961781].
EHMT2 interacts with MIS12 (BioGRID) [PMID 24981860]; MKRN2 (BioGRID) [PMID 32460013]; MOV10 (BioGRID) [PMID 22658674]; MTA1 (IntAct) [PMID 26028330]; MTA2 (IntAct) [PMID 18451879, 26028330]; MTA3 (IntAct) [PMID 26028330]; MX2 (IntAct/BioGRID) [PMID 25416956, 32296183]; MYB (IntAct/BioGRID) [PMID 35140242]; MYOD1 (IntAct/BioGRID) [PMID 35140242]; MYOM2 (IntAct/BioGRID) [PMID 24981860]; NAA10 (IntAct/BioGRID/HPRD) [PMID 16189514, 25416956]; NAA11 (IntAct/BioGRID) [PMID 32296183]; NAPRT (IntAct/BioGRID) [PMID 25416956]; NCK1 (IntAct) [PMID 17474147]; NCOA3 (IntAct) [PMID 26028330]; NCOR1 (DIP) [PMID 17468742]; NFIC (IntAct/BioGRID) [PMID 35140242]; NFIX (IntAct/BioGRID) [PMID 35140242]; NHLH1 (IntAct/BioGRID) [PMID 35140242]; NKX3-1 (IntAct/DIP) [PMID 27339988]; NR0B2 (BioGRID) [PMID 21566081]; NR3C1 (DIP) [PMID 27339988]; NSL1 (BioGRID) [PMID 24981860]; NXF1 (BioGRID) [PMID 22658674]; PAX6 (IntAct/BioGRID) [PMID 35140242].
EHMT2 interacts with PAX9 (IntAct/BioGRID) [PMID 35140242]; PCNA (BioGRID) [PMID 35831314]; PIP (IntAct/BioGRID) [PMID 27705803]; PLD6 (BioGRID) [PMID 28803780]; PLOD3 (IntAct/BioGRID/HPRD) [PMID 16189514, 25416956, 25910212, 26028330, 32296183]; PMF1 (BioGRID) [PMID 24981860]; PML (BioGRID) [PMID 23768491]; POGZ (IntAct/BioGRID) [PMID 24981860]; POLR1E (BioGRID) [PMID 34079125]; POLR1F (IntAct) [PMID 26028330]; POLR2B (DIP) [PMID 27339988]; POU5F1 (BioGRID) [PMID 21151833]; PPARD (BioGRID) [PMID 33961781]; PPP4R3A (BioGRID) [PMID 26344197]; PRDM1 (BioGRID) [PMID 14985713, 19124609, 22733990]; PRDM5 (IntAct/BioGRID) [PMID 17636019]; PRH1 (IntAct/BioGRID) [PMID 24981860]; PRH2 (IntAct/BioGRID) [PMID 24981860]; PRPF6 (BioGRID) [PMID 34133714]; PRRC2B (IntAct/BioGRID/HPRD) [PMID 16189514]; PSMA1 (IntAct/BioGRID) [PMID 25416956]; PSMB3 (IntAct/BioGRID) [PMID 27705803]; PSMD14 (IntAct/BioGRID) [PMID 27705803]; PTGER4 (IntAct/BioGRID) [PMID 28298427]; RAD51 (BioGRID) [PMID 28698370].
EHMT2 interacts with RARRES1 (BioGRID) [PMID 33961781]; RCN2 (IntAct/BioGRID) [PMID 27705803]; RCOR1 (BioGRID) [PMID 35831314]; RCOR3 (BioGRID) [PMID 35831314]; RD3 (IntAct/BioGRID) [PMID 25416956, 32296183]; RELB (BioGRID) [PMID 19690169]; RERE (IntAct/BioGRID) [PMID 18451879]; REST (BIND/IntAct/DIP/BioGRID) [PMID 15200951, 17468742]; RFXANK (BioGRID) [PMID 33961781]; RGS12 (BioGRID) [PMID 33961781]; RHOJ (HPRD) [PMID 15710388]; RICTOR (IntAct/BioGRID) [PMID 17461779]; RING1 (DIP/BioGRID) [PMID 17468742, 35831314]; RNF2 (DIP/BioGRID) [PMID 17468742, 24457600, 27339988, 35933409]; RNF20 (BioGRID) [PMID 33364200]; RPA1 (BioGRID) [PMID 28698370]; RPA2 (BioGRID) [PMID 28698370]; RPS9 (IntAct) [PMID 17461779]; RREB1 (BioGRID) [PMID 35831314]; RUVBL1 (IntAct/BioGRID) [PMID 27705803]; RUVBL2 (BioGRID) [PMID 20603076]; SCAI (BioGRID) [PMID 24981860]; SENP5 (DIP) [PMID 27339988]; SETDB1 (IntAct/DIP) [PMID 21430779]; SGO1 (BioGRID) [PMID 24981860].
EHMT2 interacts with SIRT6 (IntAct/BioGRID) [PMID 28514442]; SMARCAD1 (BioGRID) [PMID 21549307]; SMC1A (BioGRID) [PMID 20670891]; SOX15 (IntAct/BioGRID) [PMID 35140242]; SOX17 (IntAct/BioGRID) [PMID 35140242]; SOX2 (IntAct/BioGRID) [PMID 23667531, 35140242]; SP7 (IntAct/BioGRID) [PMID 35140242]; STK38 (IntAct) [PMID 26028330]; SUV39H1 (IntAct/DIP/BioGRID) [PMID 21430779, 28514442]; SUV39H2 (IntAct/BioGRID) [PMID 26186194, 28514442, 33961781]; TBXT (IntAct/BioGRID) [PMID 35140242]; TCP1 (IntAct/BioGRID) [PMID 27705803]; TEAD1 (IntAct/BioGRID) [PMID 35140242]; TFAM (BioGRID) [PMID 32877691]; TFAP4 (BioGRID) [PMID 19505873]; TFDP1 (DIP) [PMID 17468742]; THAP7 (IntAct/BioGRID/HPRD) [PMID 16189514]; TIPARP (BioGRID) [PMID 35439318]; TLX1 (IntAct/BioGRID) [PMID 35140242]; TLX2 (IntAct/BioGRID) [PMID 35140242]; TLX3 (IntAct/BioGRID) [PMID 35140242]; TOP1 (DIP) [PMID 27339988]; TP53 (BioGRID) [PMID 20118233]; TRIM28 (IntAct/BioGRID) [PMID 27705803, 29955894]; TRIM67 (BioGRID) [PMID 36215168].
EHMT2 interacts with TUBA1B (IntAct/BioGRID) [PMID 24981860]; TWIST2 (BioGRID) [PMID 33961781]; UBASH3A (IntAct) [PMID 35914814]; UBXN6 (BioGRID) [PMID 33961781]; UHRF1 (BioGRID) [PMID 19056828, 19943104, 22064703, 33465813]; UHRF2 (BioGRID) [PMID 22064703, 27114453]; VAPB (IntAct) [PMID 26028330]; VEZF1 (IntAct/BioGRID) [PMID 32296183]; VSX1 (IntAct/BioGRID) [PMID 35140242]; WDR5 (IntAct/BioGRID) [PMID 27705803]; WIZ (IntAct/BioGRID/HPRD) [PMID 16702210, 21258344, 24981860, 26028330, 26496610, 27705803 and 1 more]; XAGE2 (IntAct/BioGRID/HPRD) [PMID 16189514, 28514442, 33961781]; XAGE3 (IntAct/BioGRID) [PMID 28514442, 33961781]; YY1 (IntAct/BioGRID) [PMID 35140242]; ZBTB38 (IntAct/BioGRID) [PMID 25416956]; ZBTB46 (IntAct/BioGRID) [PMID 26186194, 28514442, 33961781]; ZBTB7A (BioGRID) [PMID 26446488]; ZEB2 (IntAct) [PMID 26028330]; ZMYM2 (BioGRID) [PMID 32891193]; ZNF211 (IntAct/BioGRID) [PMID 28514442]; ZNF217 (IntAct/BioGRID) [PMID 19242095, 26028330, 35831314]; ZNF223 (IntAct/BioGRID) [PMID 28514442, 33961781]; ZNF414 (BioGRID) [PMID 33961781]; ZNF446 (IntAct/BioGRID) [PMID 32296183]; ZNF462 (IntAct/BioGRID) [PMID 27705803, 28514442, 32296183, 33961781].
EHMT2 interacts with ZNF512B (BIND/BioGRID) [PMID 15231748, 20211142]; ZNF644 (IntAct/BioGRID) [PMID 24981860, 26496610, 27705803]; ZNF655 (DIP) [PMID 27339988]; ZNF688 (BioGRID) [PMID 26871637]; ZNF764 (BioGRID) [PMID 33961781]; ZNF775 (IntAct/BioGRID) [PMID 32296183]; ZNF785 (IntAct/BioGRID) [PMID 25416956, 26871637]; ZNF837 (IntAct/BioGRID) [PMID 32296183]; ZRANB1 (BioGRID) [PMID 35944360].
EHMT2 is in a complex with CBX3 (CORUM) [PMID 28615290]; CBX4 (CORUM) [PMID 12700765]; CDYL (CORUM) [PMID 12700765]; CTBP1 (CORUM) [PMID 12700765]; CTBP2 (CORUM) [PMID 12700765]; DNMT1 (CORUM) [PMID 17085482]; E2F6 (CORUM) [PMID 12004135]; EHMT1 (CORUM) [PMID 12004135, 12700765]; GJB3 (CORUM) [PMID 12004135]; HDAC1 (CORUM) [PMID 12700765]; HDAC2 (CORUM) [PMID 12700765]; KDM1A (CORUM) [PMID 12700765]; L3MBTL2 (CORUM) [PMID 12004135]; LCOR (CORUM) [PMID 12700765]; MAX (CORUM) [PMID 12004135]; MGA (CORUM) [PMID 12004135]; NR3C1 (CORUM) [PMID 28615290]; PCGF6 (CORUM) [PMID 12004135]; PCNA (CORUM) [PMID 17085482]; RCOR1 (CORUM) [PMID 12700765]; RCOR3 (CORUM) [PMID 12700765]; RING1 (CORUM) [PMID 12004135]; RNF2 (CORUM) [PMID 12004135]; RREB1 (CORUM) [PMID 12700765]; TFDP1 (CORUM) [PMID 12004135].
EHMT2 is in a complex with YAF2 (CORUM) [PMID 12004135]; ZEB1 (CORUM) [PMID 12700765]; ZEB2 (CORUM) [PMID 12700765]; ZNF217 (CORUM) [PMID 12700765]; ZNF516 (CORUM) [PMID 12700765].